Set: maturation of SSU-rRNA (GO:0030490)
Species: Drosophila melanogaster
Database: FlyEnrichr library GO Biological Process 2018
Set type: genes annotated to a Gene Ontology biological process

Genes (36):
- CG7246 (uncharacterized protein)
- hoip (hoi-polloi)
- CG2972 (uncharacterized protein)
- CG8461 (uncharacterized protein)
- RpS28-like (Ribosomal protein S28-like)
- RpS14a (Ribosomal protein S14a)
- RpS14b (Ribosomal protein S14b)
- Tsr1 (Tsr1 ribosome assembly factor)
- CG3735 (uncharacterized protein)
- CG3008 (uncharacterized protein)
- mRpS9 (mitochondrial ribosomal protein S9)
- l(1)G0020 (lethal (1) G0020)
- CG8064 (uncharacterized protein)
- CG14543 (uncharacterized protein)
- kz (kurz)
- Sas10 (Something about silencing 10)
- RpS16 (Ribosomal protein S16)
- l(2)34Fd (lethal (2) 34Fd)
- Rlb1 (Rlb1)
- CG2260 (uncharacterized protein)
- l(3)72Dn (lethal (3) 72Dn)
- CG11030 (uncharacterized protein)
- l(2)k09022 (lethal (2) k09022)
- CG12325 (uncharacterized protein)
- CG9344 (uncharacterized protein)
- RpS28b (Ribosomal protein S28b)
- RpS28a (Ribosomal protein S28a)
- RpS8 (Ribosomal protein S8)
- CG3071 (uncharacterized protein)
- l(3)07882 (lethal (3) 07882)
- CG7728 (uncharacterized protein)
- RIOK2 (RIO kinase 2)
- CG4338 (uncharacterized protein)
- RIOK1 (RIO kinase 1)
- mRpS11 (mitochondrial ribosomal protein S11)
- CG1671 (uncharacterized protein)
